# nucleotide-excision repair involved in interstrand cross-link repair

Organism: Candida albicans SC5314
Source: Gene Ontology annotations
Aspect: biological process
Evidence codes: IBA biological aspect of ancestor; IEA electronic annotation

Any nucleotide-excision repair that is involved in interstrand cross-link repair.

Genes annotated directly (5):
- CAALFM_C102390WA (DNA cross-link repair protein PSO2): acts upstream of or within, IEA
- CAALFM_C114050CA (ATP-dependent 3'-5' DNA helicase): acts upstream of or within, IEA
- RAD1 (ssDNA endodeoxyribonuclease): acts upstream of or within, IEA | involved in, IBA
- RAD14 (Rad14p): acts upstream of or within, IEA | involved in, IBA
- RAD2 (ssDNA endodeoxyribonuclease): acts upstream of or within, IEA

Identifier: GO:1901255
Synonyms: NER involved in ICL repair; NER involved in interstrand cross-link repair; nucleotide-excision repair involved in ICL repair
Parent terms: is a nucleotide-excision repair; part of interstrand cross-link repair
